Organism: Homo sapiens
Source: Harmonizome dataset GeneSigDB Published Gene Signatures
Set type: PubMedID
Association: gene-PubMedID associations by PubMedID of publication reporting gene signature
Measurement: association by data aggregation

Genes (422):
A1CF, AASDHPPT, ACVR1B, ADA, ADCY1, ADGRB2, AFAP1L1, AGER, AGO2, AJUBA, AK5, ALCAM, ALDH1A3, ALDH3A1, ANKRD22, ANO1, ANP32A, ANPEP, AOPEP, AOX1, AP1S1, AQP3, ARID1A, ARL4C, ARL6IP6,
ATG10, ATP11C, ATP5MJ, ATP6V1C1, ATP6V1F, ATP9A, AURKA, AURKB, AVEN, BCCIP, BEX2, BMERB1, BTF3L4, BTNL9, C18ORF21, C1R, C6orf120, C6orf141, CANT1, CAPG, CAPRIN2, CAVIN1, CBX5, CCDC9B, CCL26,
CCN1, CCN3, CCNA2, CCNY, CD164, CD44, CD47, CD55, CD9, CDA, CDC20B, CDC34, CDCP1, CDH19, CDIN1, CDK8, CEBPD, CEMIP2, CIAO2A, CITED2, CLDN23, CLDN3, CNFN, CNRIP1, COL12A1,
COL4A5, COL5A1, COL6A1, CPOX, CSDE1, CSF2RA, CSGALNACT2, CSPG5, CTPS1, CTPS2, CTSS, CYP3A5, DBF4, DCPH1, DDC, DDX3Y, DESI2, DET1, DGKA, DIAPH2, DICER1, DNER, DOCK11, DOCK2, DOCK9,
DPAGT1, DPH3, DPYD, DPYSL4, DUSP16, DUSP6, E2F5, EBAG9, ECE2, EDIL3, EEIG2, EHF, EIF1AD, ELF4, ELOVL7, EMP1, EMP2, EPHB2, ERGIC2, ERO1A, F2R, F2RL2, F5, FAM171B, FAM217B,
FAM222B, FAM241A, FBN1, FBXO8, FCF1, FDXR, FGA, FGB, FGFBP1, FGFR4, FGG, FHL1, FHL2, FIGN, FMNL2, FN1, FOXQ1, FRMD6, FSTL1, GALC, GALE, GALNT12, GALNT2, GATAD2A, GATM,
GCH1, GDA, GEMIN7, GLB1, GLIPR1, GLUL, GMNN, GNB1, GNG5, GOLT1B, GPR161, GPRIN3, GTF2I, H1-10, H2BC12, H2BC12L, HAS3, HELLS, HERC4, HERPUD2, HIPK3, HK1, HLF, HMGA2, HMMR,
HNRNPC, HOXA1, HTRA1, IFI16, IFNE, IGF2, IGF2BP1, IGF2BP2, IGFBP1, IGFBP6, IL11, INSL4, INTS2, ITGA2, ITGA6, ITGB4, ITPR2, IVNS1ABP, JCAD, KCNJ16, KCNK1, KCNMA1, KCNN4, KDSR, KRCC1,
KRT15, KRT19, KYNU, L1CAM, LAMB3, LAMP2, LARP6, LCAT, LEPR, LEPROTL1, LGALS3, LGR4, LGR6, LHFPL6, LIMA1, LIN28B, LIN52, LINC00473, LOXL2, LPGAT1, LSM14A, LSM6, LTBP3, LTBP4, LYST,
MAFK, MAP3K9, MARCHF4, MCAM, MDH2, MED6, MED8, MEGF8, MICAL2, MICB, MRS2, MT1E, MT1F, MT1G, MT1H, MT1X, MT2A, MTFR2, MTUS1, MUC5B, MYO1D, NAA15, NALCN, NANOS1, NAP1L1,
NAP1L3, NAV3, NDRG1, NEIL3, NEK3, NEXN, NGEF, NHSL1, NLN, NME4, NME6, NPC2, NR2F6, NRAS, NSD1, NT5E, NUDT15, NUP98, OBSL1, OLFM1, OSGIN2, PABPC4, PAK1, PALM2AKAP2, PAPOLA,
PCTP, PDE3A, PELI1, PGAP4, PGRMC1, PHF19, PHLDA1, PHLDB3, PIGA, PITPNC1, PLAGL1, PLAGL2, PLAT, PLCL2, PLEKHH2, POGLUT2, POGLUT3, POLR2D, PPARG, PPP4C, PRICKLE1, PRKAR2A, PRSS1, PSME4, PUDP,
PURB, PXYLP1, PYCARD, QKI, RAB3B, RABEP2, RAMAC, RAP2B, RASGEF1A, RASSF2, RBPMS, RECK, RIOK2, RIT1, RMP64, RNF13, RNF144A, RPL35, RPS6KA5, RPUSD3, RRM2B, RTCA, RTN4IP1, RTN4RL2, RUNX2,
S100PBP, SAR1B, SAT1, SCAMP1, SCARA3, SCD5, SCN1B, SEC24A, SEMA4B, SEPTIN6, SERP1, SERPINB9, SERPINE2, SH3BGRL3, SLC11A2, SLC16A2, SLC17A5, SLC1A1, SLC22A4, SLC25A13, SLC25A24, SLC25A32, SLC25A37, SLC35D2, SLC38A9,
SLC39A14, SLC44A1, SLC4A11, SLC4A5, SLC5A6, SLC7A5, SMARCC1, SNAP23, SNX5, SOCS3, SOD2, SPCS3, SPOCD1, SPOCK1, SPRYD7, SQOR, SREK1IP1, SRSF8, SS18L1, ST6GALNAC2, STARD3NL, STC1, STEAP3, STRA6, SUSD2,
SYNGR3, SYT13, TAGLN, TBC1D2, TCEAL3, TDO2, TFAP2C, TFRC, TGFA, TGFBR1, THEM4, THUMPD1, TJP2, TKT, TLCD1, TLN1, TM4SF20, TMEM144, TMEM167A, TMEM171, TMEM87B, TNFRSF11A, TNFRSF25, TNRC6A, TOP1MT,
TRIM8, TRMT1L, TSPAN5, TTC7B, TTC9C, TWIST1, UHMK1, ULBP2, UTP15, VGLL3, VPS33A, VPS54, WLS, XDH, XK, YWHAH, ZC3H12C, ZC3HAV1L, ZCCHC9, ZDHHC20, ZDHHC3, ZNF680

Gene list: 17699775-SuppTable2
Study: PMID:17699775
Link: http://genesigdb.org/genesigdb/signaturedetail.jsp?signatureId=17699775-SuppTable2
